microRNA: dme-miR-9a
Species: Drosophila melanogaster
Database: miRecords validated targets

Validated targets (2):
- Bx (Beadex): PMID 19162004
- sens (senseless): PMID 17015424
